# PMC8256365-JCMM-25-6373-s003.xlsx-ONECUT1 KEGG JAK STAT SIGNALING-PROBE ONECUT1

Organism: Homo sapiens
Source: Enrichr library Rummagene transcription factors
Set type: gene sets mined from supplementary tables of open-access papers
Resource: https://rummagene.com/

Genes (143):
AKT1, AKT2, AKT3, BCL2L1, CBL, CBLB, CBLC, CCND1, CCND2, CCND3, CISH, CLCF1, CNTFR, CREBBP, CRLF2, CSF2, CSF2RA, CSF2RB, CSF3, CSF3R, CSH1, CSH2, CSHL1, CTF1, EP300,
EPO, EPOR, GH1, GH2, GHR, GRB2, IFNA1, IFNA10, IFNA13, IFNA14, IFNA16, IFNA17, IFNA2, IFNA21, IFNA4, IFNA5, IFNA6, IFNA7, IFNA8, IFNAR1, IFNAR2, IFNB1, IFNE, IFNG, IFNGR1,
IFNGR2, IL10, IL10RA, IL10RB, IL11, IL11RA, IL12A, IL12RB1, IL12RB2, IL13RA1, IL13RA2, IL15, IL15RA, IL19, IL2, IL20, IL20RA, IL20RB, IL21, IL21R, IL22, IL22RA1, IL22RA2, IL23A, IL24,
IL2RA, IL2RB, IL2RG, IL3, IL3RA, IL4, IL4R, IL5, IL5RA, IL6, IL6R, IL6ST, IL7, IL7R, IL9, IL9R, IRF9, JAK1, JAK2, LEP, LEPR, LIF, LIFR, MPL, OSM,
OSMR, PIAS1, PIAS2, PIAS3, PIAS4, PIK3CA, PIK3CB, PIK3CD, PIK3CG, PIK3R1, PIK3R2, PIK3R3, PIK3R5, PIM1, PRL, PRLR, PTPN11, PTPN6, SOCS1, SOCS2, SOCS3, SOCS4, SOCS5, SOCS7, SOS1,
SOS2, SPRED1, SPRED2, SPRY1, SPRY2, SPRY4, STAM, STAM2, STAT1, STAT2, STAT3, STAT4, STAT5A, STAT5B, STAT6, TPO, TSLP, TYK2

Study: PMC8256365
